Organism: Pseudomonas putida KT2440
Source: iModulonDB, dataset precise321
Method: independent component analysis of an RNA expression compendium
Expression variance explained: 2.84%

Member genes:
- ctaD (PP_0104): Cytochrome c oxidase subunit 1 [Energy production and conversion]
- PP_0105: Cytochrome C oxidase assembly protein [Post-translational modification, protein turnover, and chaperones]
- PP_0106: cytochrome c oxidase subunit 3 [Energy production and conversion]
- PP_0107: conserved protein of unknown function [Function unknown]
- PP_0108: conserved protein of unknown function [Function unknown]
- PP_0109: conserved membrane protein of unknown function [Post-translational modification, protein turnover, and chaperones]
- PP_0536: conserved protein of unknown function [Function unknown]
- yohC (PP_1640): putative inner membrane protein of unknown function [Function unknown]
- PP_2358: putative Type 1 pili subunit CsuA/B protein [Function unknown]
- PP_2359: putative Type 1 pili subunit CsuA/B protein [Function unknown]
- PP_2360: putative type 1 pili subunit CsuA/B protein [Function unknown]
- PP_2361: putative chaperone protein [Cell wall/membrane/envelope biogenesis]
- PP_2362: putative usher protein [Cell motility]
- PP_2942: Response regulator [Signal transduction mechanisms]
- PP_3419: Sigma-54 dependent transcriptional regulator/response regulator [Signal transduction mechanisms]
- bkdAA (PP_4401): branched-chain alpha-keto acid dehydrogenase complex, alpha subunit [Energy production and conversion]
- bkdAB (PP_4402): branched-chain alpha-keto acid dehydrogenase complex, beta subunit [Energy production and conversion]
- lpdV (PP_4404): dihydrolipoyl dehydrogenase component of branched-chain alpha-keto acid dehydrogenase complex [Energy production and conversion]
- PP_4793: conserved protein of unknown function

iModulon: BkdR iModulon
Regulator: BkdR
Function: Starvation response
Category: Stress
Overlap with the known regulon: precision 16%, recall 75%
